# NAD(P)H dehydrogenase (quinone) activity

Organism: Nakaseomyces glabratus CBS 138
Source: Gene Ontology annotations
Aspect: molecular function
Evidence codes: IEA electronic annotation; IMP mutant phenotype

Catalysis of the reaction: NAD(P)H + H+ + a quinone = NAD(P)+ + a quinol.

Genes annotated directly (4):
- PST2: contributes to, IMP PMID:33630938
- PST3: enables, IEA
- RFS1: enables, IEA
- YCP4: enables, IEA

Identifier: GO:0003955
Parent terms: is a oxidoreductase activity, acting on NAD(P)H, quinone or similar compound as acceptor
